Organism: Mus musculus
Source: Enrichr library ENCODE Histone Modifications 2015
Set type: genes marked by a histone modification in a cell type, from ChIP-seq
Resource: http://genome.ucsc.edu/ENCODE/downloads.html

Genes (2000):
Dppa4 Lefty1 Ilk Nagk Apex1 Mast3 Brcc3 Gpatch3 Aak1 Fkbp8 Mir141 Timm44 A630001G21Rik Gnasas1 Mpp4 Xpo5 Nkrf Pdik1l Mrpl48 Urgcp 1700086O06Rik Atp6v0c Nxt1 Uqcrq Pomgnt1
Ccar1 Pyurf Vamp3 Rps13 Ndufa6 Kansl1l Brpf1 Mllt1 Arpc5l Cdc42bpb Pabpc4l Ndufaf5 Rbm27 2700049A03Rik Cab39l Tspyl2 Mboat7 Idh1 Svip Pinx1 Zfp389 Kbtbd3 2900009J06Rik Neurl2 Tbl3
Wwc2 Gpatch2 Appbp2os Celrr Gls2 Odc1 Ube2v1 H3c1 Chordc1 Mir3063 Psmb7 Icam1 Tmem53 Psmd14 Fxr1 Setd2 Dsn1 Rbfa Pias2 Ticam1 Gm10638 C230035I16Rik Fam199x Armcx4 BC055324
Socs1 Rida Arl6 Ptch2 Bst2 Polr3d Naxd Mlst8 Zfp276 Ppp2r3c Mettl6 Ppil4 1700052K11Rik Harbi1 Plscr3 Ap2b1 Exoc2 Phka2 Mroh8 Lonp2 Zfp367 Nup188 Rimklb Eme1 Lrrc61
Hspa5 Cltc Pdcl2 Zfp189 Atp6v1e1 Camk2d Hnrnpa2b1 Dr1 Serpinb9 Zc3hc1 Padi3 Ddhd2 Wdr55 Fen1 Gabrr1 Plekha3 Stk38l Mtf2 Hcfc1 Hipk2 Tbpl1 Prss8 Snora16a Cwc27 Pex19
Meaf6 Tspan31 Eral1 Ube2v2 Zfp830 Arhgef16 Dnaja2 Snx14 Zfp873 Zmiz2 Mtrr Tsnaxip1 Mfap1b Stk24 Leprotl1 Map7d1 Hspa13 Spin1 Atrnl1 Snrnp25 Rars2 Pigx Trrap Klhl12 Lypla1
Ago3 Tent2 9430038I01Rik Abhd1 Gm5134 Prss35 Vamp4 1700028I16Rik Mbtps1 Mettl25 Trap1 Emc9 Tk1 Rnf4 Pdp2 Agk Hnrnpu Nit1 Zcchc4 Rars1 Xrcc6 Stx4a Tgfbrap1 Rnf17 Acot7
Rab30 Tank Dctn1 Gm4349 Hmbox1 Ercc3 5730455P16Rik Anxa4 Sass6 Calu Mir1956 Usp33 Sorl1 Chic2 Casp6 Zfp36 Anks1 Pno1 Anxa2 Oaz1-ps Smap2 Gstcd Anapc16 Vps11 Vegfc
Drg2 Prmt7 Nsrp1 Iqck Mycl Palm3 Fam25a Cdkn2aip Asnsd1 Mipol1 Manf Slc16a1 Arid1b Ercc6 Fam13c Ppig Rnpc3 Nelfa Gabarap Nxpe3 Psmd4 Ppm1l Rhoa Dock5 Sugp1
Usp31 Ctnna1 Bud13 Lamc1 1700028E10Rik St3gal3 Adpgk 2610306M01Rik Myl12a Coq6 Rtf2 Cops8 Ntn1 Sec61a1 Cnbd2 Smim8 Vdac3 Ppp2r1a Ppil1 Vapa Hax1 Gm15545 Ubxn1 Asb3 Plin2
Cipc Mettl15 Gnpat Tmem230 Mctp2 Scyl3 Adk Pgs1 Mrpl27 Usp4 Mkks Mbtd1 Rbm18 Parp11 Pnpt1 Tsc1 Sirt1 Lrp6 Dcaf17 Commd6 1700001G11Rik Fbxo42 Evl Fam114a2 Slc4a1ap
Rsl24d1 Supt3 Skic3 1700003G18Rik Gtf2e1 Commd7 Sema3b Tmbim6 Nox4 Ccdc59 Mtg2 Pbxip1 2410002F23Rik Zfp846 Spata2 Tle4 Sash1 Rad23b Xrcc4 Yipf3 Mdm2 Ttyh2 Catsper2 Spryd3 Mtss1
Thap6 Dcp1b Bbs10 Mrps23 Hectd1 Rrp15 Tmem106c Dbil5 ORF61 Kifc5b Brap Alg8 Slc5a11 5730409E04Rik Tram1 Gorab Cenpe Slc35a4 Scaf8 Fip1l1 Ttc8 Zfp229 Nprl3 Ino80c Trmu
Ubn1 Slc31a1 Aifm1 Sp3 9330133O14Rik Cetn4 Cdk10 Usp8 Pex7 Alad Rer1 Zfp445 Marchf7 Tial1 Srsf4 Creb1 Ubac1 Secisbp2 Tsc2 Exosc10 Gstp2 Coprs Rab3gap2 Josd1 Nat10
Rapgef6 Tbc1d23 Prorsd1 Zfp592 H1f10 2610020C07Rik 5430402O13Rik Map3k1 1110059G10Rik Kif22 Slc25a26 Nek8 Themis Gm16023 Chp1 Thoc6 Serinc3 Elf3 Kctd21 Cops5 Riok2 Nsun5 Pxmp2 Eif3m Lrp1
Commd10 Dhx57 Stkld1 Prpsap2 Pdlim5 Micu3 Shld2 Orc3 Fzd2 Prps1l3 Rgs22 Mrps27 Tpt1 Ebpl Mpc1 Dbnl Prpf40b Mri1 Rnf31 Snora68 Rab3gap1 Ezh2 Acvr2a Pom121 Dpf2
Smim14 Wdr1 Ghr Map3k9 Mapk7 Slc16a6 Nipa1 Zfp595 Rtca Setd6 Tomm70a 2310001K24Rik Zfp946 Zbtb21 Zswim3 Mybbp1a Fam53a Setx Srsf11 Dpy19l3 Zfp628 Pigbos1 Marchf8 Lnpep Stat3
Ubqln1 Cox10 Stag1 Mroh1 Cdk19 Bmpr1a Dmtn Irak4 2900060B14Rik Ppp1r21 Ahcyl2 Nek1 2310011J03Rik Derl1 Rnf6 Ccdc73 Zfr2 Ptpn4 Ccna2 Phtf1os Aste1 Gemin6 Pphln1 Pnma2 Pstpip1
Mettl4 4930558J18Rik Exosc8 Srd5a3 Gtf2h5 P3h4 Slc25a3 Grpel2 Atp6ap2 Rheb Snrnp200 AA474331 2810001G20Rik Pdxdc1 Rwdd2b Vps9d1 4930550C14Rik Ankra2 Ptma Ankle2 Ndufa2 Pfdn2 Fnip2 Sir2l1 Zfp820
Lrif1 Atg5 Tmem177 Mdc1 Desi1 Clta Slc19a3 Snap23 1810044D09Rik Pacs1 Kif18b Lsm7 Acad10 Cep72 Pan3 Slc35b1 Zfp647 Brd9 Cox7a2l Lars2 Slc35e2 Mir192 Micall1 Plod2 Mrps7
Cpsf4l Pip4k2a Hint3 Vps37c Rcor1 Zer1 Pcmtd1 Irf9 Armc5 Tle6 Tmem167 Lyset Plekhm3 Irs2 Cyp4f41-ps Bambi Bap1 Ifitm2 Pck2 Rab33b Rpp21 B230208H11Rik Prelid1 Zfand2a Noc3l
Tsr2 Trmt44 Tcof1 Usp13 1500015A07Rik Slco4c1 Washc2 Slc38a6 Cdk11b Mphosph10 1810021B22Rik Ppp4c Zfp981 Septin10 Mall Dnajb14 Trim27 Xrn2 Spg11 Kdm5a Sae1 Lpar4 Fbxl20 Ranbp9 Btbd1
Clcn3 Srp72 Magt1 Ccnt2 Rabgap1 Orc6 Atp5pf Cdca2 Entr1 Mocs3 Ptrh2 Mettl17 Ankfy1 Sidt2 4930407I10Rik Dazap2 3110045C21Rik Apip Pdap1 Esyt2 Csrp2 Cdan1 2610307P16Rik Uhrf2 Gtf3c4
Smc6 Mad2l1bp Xpo7 Dbr1 Psma8 Gm10785 Ecd Cnot2 Myot Nsa2 Zfp85 Lppos 4921536K21Rik Fam168b Ubap2l Naa10 Cldn3 Ppa1 BC031181 Edrf1 Fdxacb1 Nfat5 Tpk1 Gstp1 Dram2
Zbtb24 Poc1b Golga1 Idh3g Cutc Elavl1 Pole4 Nucb1 Prkcz DUSP13 Dcun1d5 Fam227a Mul1 Smarcb1 Mtfr2 Prdx4 Prkaa1 Haus6 Cit Pole3 Nol7 Slc1a4 Amz2 Rtn4ip1 Ap3m1
Sgtb Pnn Aco1 Xrcc5 Kpna2 Ssbp2 Rcn1 Cycs Samtor Msh3 Polr1c Cldn34c1 Cox18 Trip4 Snf8 Gt(ROSA)26Sor Hsf2 Cplane1 Yars2 Pipox Pcsk7 Tcaim Efhd2 Nfrkb Psip1
Uqcrb Acbd3 Gtf3c2 Dicer1 Tyw5 Mir199a-2 Zfhx2os Psmg1 Agl Ergic1 Fars2 Mrpl52 Egln1 Safb Rundc3a Osgep Tmem147 Rpl36al Ywhab Tmem144 Sqstm1 Moap1 Srprb Rpe Cd93
Rce1 Matn2 Hsbp1 Pgp Rab10 Ola1 Atxn7l3 Ap3b1 Rps10 Etv1 Cdc45 Zfand5 Gopc Jade2 Timm29 Ndufb8 Apoc1 Eif4e2 Stmp1 4930467K11Rik Spast Zfp24 Xpo4 Ythdc2 Ndufb11b
B230217C12Rik Psmd2 Alg10 A430005L14Rik Snx17 Nusap1 Lamtor3 Ndufb6 Hspb9 Tmf1 Gtf3c6 Kdm3a Kif5b Trub2 Aox1 1700026F02Rik Ppm1a Rbx1 Vps18 Adam17 Lrp10 Nln 2310022B05Rik Herpud1 Mfap3
Mrps5 Zdhhc15 Cep19 Pomt1 Abl1 3110021A11Rik Brd8 Pex2 Rps27l Nanp Timm8b 4933413J09Rik Zfp958 Auh Sec23b Rinl Prodh2 Ubfd1 Mzt1 Smarcc2 Tcirg1 Cdc50a Nol8 Smim13 6030458C11Rik
Eml2 Rnasek Bltp1 Orc1 Sdc4 Rnft1 Dcxr Trmt10c Sall1 Pdss2 Gnb2 1810014B01Rik Anapc2 Stat6 Mir672 Washc4 Sra1 Rhou Lmnb2 Thap7 Ttc27 Grtp1 Gpat4 Diablo Pdcd2
Mtf1 Dctn5 Coq7 Nckap1 Endov Fbxl5 Hycc2 Hsd17b14 Leng8 Ctr9 Smchd1 Acyp2 Acads Pole Abcb8 Puf60 Iba57 Scn1b Nup85 Dennd10 Zfp37 Mlxip Tmem179b Cd80 Msl2
Slc41a1 Erc1 Trim35 Poc1a Plekhj1 Spring1 Thada Wdr5b Aftph Ckap2 Cep68 Rbl1 Stamos Mrpl1 Mrpl20 Mir762 Tmem209 1700008O03Rik Mars1 Ahsa1 Gtsf1 Uaca Gm10033 Rtf1 Mettl16
Junb Niban1 Dlgap5 Atxn10 Fam120b Rad54l AW146154 Platr10 Fyco1 Ankrd12 Dennd2a Sumf2 Cenpn Rragc Pex11b Clk2 Gabpb2 Cacng7 Tdrd3 Tmem170 Ivns1abp Mtcp1 Cdip1 1700016H13Rik Tmem260
Cct8 Ppp2r1b Rgp1 Nf1 Acox1 D930032P07Rik Usb1 Atraid Efcab7 Cep83 Ston1 Nabp1 H2az1 Zfand2b Limd2 Itpa Naa15 Jmjd7 Gm1976 Dstn Leo1 Wdr13 Gm12191 Lgalsl Pdss1
Magoh Srp19 Spidr Nhsl3 Yars1 Magi3 Cep20 Hint1 Snord110 Nadk2 1700030C10Rik Arhgap12 Dis3 Vps72 Sdcbp Ell Pla2g10os Pum1 Nipal3 Polr1h Lsr Fsaf1 Pigu Zbed5-ps Stam
U2surp Ncstn Zfp54 Fam222b Upf3a Foxj3 Gramd1a Il11ra1 Cd55 Armcx5 4930513N10Rik Nicn1 Pgrmc2 Itsn2 Sec16a Itgb1 Cinp Arhgef1 Ly96 Dars2 Gm7334 Fbxl12os Cacnb1 Wfdc15a Pex5
Mkrn3 Ints13 Fbxo30 4930526L06Rik Lrpprc Ddx46 Sowahc Otulin Tedc2 B230219D22Rik Pyroxd1 Smc2 Cep170b Lrrc8d Zfp46 Bbs12 Haus2 C030016D13Rik Zyg11a Mob1a Nck1 Ms4a13 Rfx1 Rlim Akap11
Ighmbp2 Cdpf1 Exoc5 Nipa2 Fbxo22 Trmt2b Zfp207 Arap3 Gm9776 Cenpo Dimt1 Emilin1 Slc35a1 1810030O07Rik Kif1b 9330020H09Rik Glt8d1 Klc3 Islr2 Bysl Med26 Rab24 Gng8 Zfp1 Ranbp2
Fnta Tln1 Cited2 Grn Gmppa Hmgn2 Trmt5 Snupn Tbc1d9b Tmem237 Plk1 Pithd1 Kctd2 Pecr 2900076A07Rik Rnf20 Elp3 Rpl34-ps1 Arid4b Stx5a Chek2 Ap1ar 5530601H04Rik Jag1 Tbck
Hexd Frat2 Ddx5 Dst Slc25a4 Hmgn1 Lbr Ogfr Edf1 Mims1 Fnbp1 Dis3l2 Dync1li1 Vps37a Zfp260 Casd1 Cyb561d2 2310022A10Rik Pot1a Platr9 Stx12 Ubl5 Flot1 Eprs1 Cep295
Plin3 Arf2 Bcas3 Hinfp Fbxw2 Accsl B4galnt4 Bnip2 Plxdc2 Camta1 H2bc7 Plpp1 Tmed9 Pcgf1 Mthfr Ndufs6 Mir1893 Gfpt1 Kdm4a Zfp811 Tst Golga3 Slc35d1 Zfp653 Slc18a1
Tlk2 Tmem184b Prepl Zfp945 Tsn B4galt5 Dync2i2 Mphosph6 Mpzl3 Eif4a3 Rbbp5 Mthfd1 Zfp81 Nme8 Pygo2 Dctn4 Tbce Ncaph Rpp38 Rsrp1 Pus7l H2ac4 Zfc3h1 Msh2 Mad2l2
Lats1 2210408F21Rik Eif2b4 LOC100504608 Cdc20 Mir18 Ube2e3 Pex3 Tacc3 Taf11 Amn1 Slc29a2 Pelp1 Eif4h Lrrn2 Eif5 Gm2518 Ptpn14 Mettl8 Pierce1 Eola1 Zfp52 Ubtd1 Mysm1 Hnrnpa1
Kat8 Sipa1l3 Wdr46 Hsph1 Spa17 Rps4x Htatsf1 Ndufv2 Prps2 Zfp938 Akap8 Map4k1 Washc1 Ric1 Nthl1 Rnmt Mcts1 Appbp2 Otud1 Tomm6 Gm10052 Ccdc47 Cep85 Ppid Letm1
Emc7 Zbtb7a Pigf Pdk4 Tsg101 Fancm Cnot11 Ipo9 Degs1 Ugcg Rft1 Nmral1 4632415L05Rik Rpap2 Trip13 AI987944 Smyd4 Snrnp40 Tpp2 Nrtn Gnptg Ahdc1 Tvp23a Pfdn1 Rfwd3
Ercc6l Fubp1 Zfp266 Zfp870 Scaper Sec11a Map2k1 Med21 Ctps1 Cept1 Cdc73 Pcyt1a Sec31a Sptlc1 Arfrp1 Atrn Them4 Iqce Thoc7 Pole2 Rab13 Ss18 4930563E22Rik Gfm2 Cdca7l
Gli3 Herc2 Fbxl18 Ik Fbxo7 Zfp119a Fbxo6 Nubp1 Trmt11 Ssna1 Mbd4 Aldh7a1 2610035F20Rik Spats1 Stau1 Rexo1 Rb1cc1 Dzip3 Ero1a Zfp202 Cwf19l1 Dse Gprasp1 Flywch2 4930478L05Rik
AB124611 Wdr41 Klf4 Top3b Timm8a1 Krt42 Cers4 Slc7a6os Isy1 Pcbp2 Phf1 Erh Snx4 E130308A19Rik Sac3d1 Lmo4 Siah1b Iqgap1 Cyp2j9 Lrp12 Swap70 Memo1 Cdk2 Tnpo1 Supt20
Jund Hmg20a Nrm Psph Atp8b2 Trim13 Zfp472 Ccz1 Pop7 Txlnb Ube2d3 Pold2 Lmln Ccdc12 Stard4 Mrpl21 Alyref Zswim6 Ddx31 Usf3 Zfp787 Adsl Shroom2 Ubxn2a Ppp1r12c
Rpl39l Itm2b Pelo Bend5 Trim25 Ncapg Zfp740 Rnf11 Nme6 Atp5mg Cep112 BC018507 Cmpk1 Rnf170 Bcl2l13 Alpl Gosr2 Aagab 4921531C22Rik Micos13 Ap5z1 Bak1 Spag5 Kpna1 Wbscr25
Otud5 Smc3 Eif2b5 Stoml2 Snora65 Tmem63a Septin7 Luc7l Cep250 Drg1 Cntrl BC020402 Zkscan8 Map3k4 Tlcd2 Ube2l3 Nfkbia Pola1 Dipk1a Ube3b Trp53cor1 Cort Abhd4 Usp53 Tmem222
Yes1 Xdh Psme1 Ccnl2 Exosc4 Cars2 Dera Tomm7 Edn1 Ccdc66 Ankrd37 Poldip3 Bccip Topbp1 Stat2 Lxn Rpl7l1 Edc3 Ccdc51 Gpr107 H2ac21 Ddx21 Flvcr1 Abcd1 Eri1
Rhno1 Donson BC051226 Zkscan17 Dnaaf9 Mrtfb Trim54 Zfp975 1700009J07Rik Sh3rf1 Ppcs Caprin2 Ndfip1 Nfatc4 Timm17a Asxl2 B3galnt2 Nfu1 Cfp 2310068J16Rik Slc25a46 Ube3a Zfp53 Zfp715 Fbxo33
LTO1 Mmp25 Pef1 Eri3 Zbtb26 Fitm2 Mcm4 Nck2 B4galt3 Pgap2 Qtgal Nacc1 Sdha Add1 Alkbh5 Zfp160 Mlx Cd164 Fnbp1l Mtmr9 Fxr2 Smarca5-ps Leprot Apbb3 Tmem59
Larp7 Klhl24 Zfp407 Lrrc42 Kif15 Spta1 Eif2s3x Taf15 Rab2b Aars1 Chrac1 Ubqln2 Rps6kc1 Srsf3 Pop1 Thoc5 Gen1 Gm12298 Zdbf2 Polr1has Txnl1 Sdhd Pdcd6 Sf3b3 Sap130 P4ha1
Kif20b Lrrc8a Hspe1 Palb2 Xpo6 AI597479 Zc3h18 Arf6 Strn3 Akap10 Cep350 Stard7 Ap4b1 Smc1a Itgav Arsk Spag1 Park7 Tor1b Mir93 Mir320 Strap Ndufa11 Acsl4 Mrpl13
Ankrd17 Mrpl9 Ankib1 Hdlbp Hmga1b Fbxo31 Ddx27 Gnai3 Cenph Minpp1 Tmem50a Klf6 Foxred1 Slc12a7 Vti1b Tep1 Tex30 Pak3 Ercc6l2 Cnrip1 Cmip Rnf157 Ube2d2a Tmem208 Dhrs7
Afg3l1 Mcm7 Thrap3 Snrpd3 Amer1 Fancl Cblb Anapc1 Zfp869 Tmub2 Uros Tmem161b Cwc25 Gm4890 Dppa2 Rb1 Gpat3 Dot1l H3c10 Calm2 Ptcd1 Rrm1 D1Pas1 Mir194-2 Pmaip1
Brk1 Cul1 Scfd1 Trpc2 Zfp51 Cct6a Dmtf1 Ifi30 Srgap3 Efs Top1mt Usp1 Sod2 Ssmem1 Ric8b Rhbdd1 Zfp963 Sppl2b AU041133 Noazfp Irf2bp2 Slc25a22 Abhd10 Ipo8 Fkrp
Igfbp2 Ntan1 Hs2st1 Necap2 Naaa Map3k7 Sike1 Arl6ip1 Gps2 Selenoi Ncapd3 1700128F08Rik Rad9a Dhx36 Ppil3 Dtd2 Tut7 Baz1b Msh4 Bcl2l2 Pmm2 Eaf1 Taok2 Slc39a10 Nptn
Ccdc138 Oga Ccdc15 Fbxl12 Arl2 Ssr2 Syncrip Pola2 Abi2 1110002L01Rik Alg3 Camk2g Traf3ip2os1 Cxadr Zfp617 Atp6v1h Nde1 Btaf1 Prkar1a Plekhm1 Dnajc27 Afdn Tulp4 Rpap1 Nars2
Cyp4f17 Ruvbl2 Zfp948 Rpl30 Pcmtd2 Glmn Mettl13 Exo1 Pacrgl Gm12359 Slc24a5 Tab3 Med1 Cct6b Bclaf1 Scmh1 Pecam1 Sec61a2 Rsl1 Phospho2 Fus Mtch2 Tmed10 Nek7 Lyrm2
Lipe Sdhaf1 Sugt1 Uba5 Rpf1 Dynlt2b Zfp324 Cnot12 Panx1 Tmpo Dus4l Rere Nkiras2 Dynlrb1 Sh2b1 Chmp4c Actl9 Aktip Ttc33 Setd3 Mrpl39 Shb Ss18l1 Pisd-ps2 Ankrd10
Arrb2 Rpf2 Cog1 Eif2b2 Ctsl Mettl18 Sars1 MIR1965 Impdh2 Eya3 Tsen34 Prc1 Mob1b Rbpms2 Neil2 Mir1894 Prep Med20 Ube2k Myo5a Jmjd6 Cdyl2 Faf1 Btbd9 BC003965
Mtif2 Pqbp1 Med28 Trim11 Depdc5 Hspa4 Thumpd3 Rcan3 Stox2 Utp15 Mirlet7g Prkrip1 Surf2 Dpy19l1 Cib1 Yipf2 Mms22l Slx1b Cdk5rap1 Tbcel Hmga1 Gpatch4 Pa2g4 Zfp658 Lrrc27
Herc1 Zmym3 Slc12a4 Rufy1 Mrpl43 Rmi1 Hook3 Clns1a Zmym1 Zdhhc6 Rad52 Slx4ip Nelfe Gpatch8 Gngt2 Rpp25 Tmem109 Ccdc191 Prdx1 Tstd2 Zfp105 Polr3b Rpusd4 Zfp397 Ccnc
Rnf41 Eogt Prx Nap1l4 Sgms1 Mre11a Zfp369 Ggnbp1 Ptpa Hyls1 Dnaja3 Zfp513 Ankzf1 Iars1 C2cd5 Oaz1 Neo1 Dcaf8 Agbl5 Art5 Jkamp Jrk Actn3 Tpgs2 Swsap1
Cd99l2 T2 Ankrd50 Wdr83 Atp5mc1 Gtf2e2 Ftsj3 Apoe Vsig10 Cmss1 A230056P14Rik Psma4 Mrto4 Atad1 Vps13b 4930465K10Rik Klhl15 Emsy Sulf1 Nono Mrpl30 Tmem218 Qrsl1 Ino80 Golt1b
Dmac2l Pdf Trim67 Tbc1d22a Ncbp1 Tmem127 Mgat2 Ogfod2 Rev3l Tiprl Agpat4 Slf2 Ascc3 Mns1 Pmf1 Rpain BC005561 Tmem164 Gtpbp10 Rab7 Stk11ip Trim37 Med25 Immt Gphn
Eci1 Akr1b10 Drosha Fbxo25 Tbrg1 Dhcr24 Pigt Sntb2 1810024B03Rik Dennd6b Dennd4a Kdm7a Rnf182 Sec22c Rab21 Tmem107 Spats2l Wdr45b Ndufb5 Timm10b Ash2l Nynrin Lactb2 Ythdc1 Thap3
Tnks2 Apol7d Mdm4 Pcbp4 Slbp Lpcat1 Mir27a Akap13 Zbtb49 Zmynd19 Ephx2 Zfp598 Aldh4a1 Trappc8 Dna2 H3f3a Prdm2 Zfp62 Pigo Tagln3 Steep1 Vcf2 Neurl1a Slc25a51 Fig4
Tmem234 Zfp784 Hacl1 Ado Ptar1 Gemin4 Pop4 Naa25 Hnrnpa0 Caml Rabggta Wdr77 Osgepl1 Ptcd2 Maf1 Arhgap1 Armc6 Rsl1d1 Slc7a11 Tecpr2 Pdp1 Pms1 Ubl4a Tjp1 Hunk
Wdhd1 Hsp90ab1 Shmt1 Ets2 Ramacl Pid1 Grk2 Gsk3b Kdg4 Mtcl3 E130304I02Rik Zfp444 Patl1 Fam149b Napsa 4930413G21Rik Spdl1 Eif3i Nrde2 Fadd 3300002I08Rik Bcl6 Ints2 Gm9895 Sec11c
Exd1 Ptk2 Htt 4632428C04Rik Vma22 Ubxn6 Rbm15 Etv6 Tcp11l1 Cdkl3 Tsr3 Eeig1 Mutyh H3c7 Arih1 Polr1a Ndufs3 Abcd3 Zc3h13 Zdhhc21 Zfp985 Kcng3 Ankrd52 Atf6 Dmac2
Tardbp Snord1c Mitd1 Zfp558 Tcf25 Myh7b Cry1 Klc2 Ccl25 Alg2 Fam219b Zmym6 Rpl34 Ndufaf3 Cadm2 B930059L03Rik Kctd10 Mau2 Ncbp2 Ebi3 Zfp518a Slc25a11 Ccne2 Rala Sik3
Tspyl3 Iqch Mastl Rnh1 Larp1 Tmem186 Ncbp2as2 Dnajc9 Vdac2 C920021L13Rik Mir302b Sar1a Pigb Cebpg Grin2d Slc43a2 Pradc1 Siral2 Tmem169 Polg2 Fbxl3 Rbm33 Rragd Nup153 Gm16907
Tkfc Arid3a Pip4p2 Fam20b Arfgap1 Gjc1 Pomp Srp68 Rabgef1 Dpy19l4 Usp5 Ap1m1 Ech1 Atf2 Dpp3 Pdk3 Dvl1 Gm5643 Tmem87b Steap2 Capn10 Polr2e Pglyrp4 Psme3 Timmdc1
Cwf19l2 Nfx1 Arhgap42 Fxn Gm14634 Rnf8 Zfp438 Pnpla8 Lrig2 Cyp4f13 Top3a 1700113A16Rik Cse1l Apobec3 Arfip1 Cul2 Zfp78 4930453N24Rik Zfp882 Arfip2 Cep57l1 Lamp1 Emc4 Ormdl1 Zmat5
Snrnp35 Fbxo44 Mrpl50 2810454H06Rik Dolk Tnpo3 Umps Gng2 Cox15 Mettl23 Slc25a14 Orm3 Rab5a Abhd12 Ca13 Hemk1 Ctdp1 Cyp20a1 Mtbp Rps24 Klhdc10 Lyar Psmc3ip Clk4

Gene list: H3K27ac ES-E14 mm9
